15665281-TableS2
Homo sapiens, Harmonizome dataset GeneSigDB Published Gene Signatures

Study: PMID:15665281
Link: http://genesigdb.org/genesigdb/signaturedetail.jsp?signatureId=15665281-TableS2
Set type: PubMedID
Association: gene-PubMedID associations by PubMedID of publication reporting gene signature
Measurement: association by data aggregation

Genes (64):
- ACTA2 (actin alpha 2, smooth muscle)
- ADD3 (adducin 3)
- ADM (adrenomedullin)
- AGT (angiotensinogen)
- AKAP12 (A-kinase anchoring protein 12)
- AQP4 (aquaporin 4)
- ATP1A2 (ATPase Na+/K+ transporting subunit alpha 2)
- CCL3 (C-C motif chemokine ligand 3)
- CCL4 (C-C motif chemokine ligand 4)
- CCN1 (cellular communication network factor 1)
- CHI3L1 (chitinase 3 like 1)
- CLIC1 (CLIC family member 1)
- COL1A2 (collagen type I alpha 2 chain)
- COL3A1 (collagen type III alpha 1 chain)
- COL4A1 (collagen type IV alpha 1 chain)
- COL6A3 (collagen type VI alpha 3 chain)
- CTSC (cathepsin C)
- CXCL8 (C-X-C motif chemokine ligand 8)
- EDNRB (endothelin receptor type B)
- EGR1 (early growth response 1)
- EGR2 (early growth response 2)
- EGR3 (early growth response 3)
- F13A1 (coagulation factor XIII A chain)
- FLNA (filamin A)
- FN1 (fibronectin 1)
- GADD45A (growth arrest and DNA damage inducible alpha)
- GBE1 (1,4-alpha-glucan branching enzyme 1)
- GNG11 (G protein subunit gamma 11)
- GPNMB (glycoprotein nmb)
- IER3 (immediate early response 3)
- IGFBP2 (insulin like growth factor binding protein 2)
- IGFBP6 (insulin like growth factor binding protein 6)
- IGKC (immunoglobulin kappa constant)
- ITGB1 (integrin subunit beta 1)
- JUN (Jun proto-oncogene, AP-1 transcription factor subunit)
- JUNB (JunB proto-oncogene, AP-1 transcription factor subunit)
- KLRC3 (killer cell lectin like receptor C3)
- LAMB1 (laminin subunit beta 1)
- LAMC1 (laminin subunit gamma 1)
- LGALS1 (galectin 1)
- LMO2 (LIM domain only 2)
- LUM (lumican)
- LYZ (lysozyme)
- MBP (myelin basic protein)
- MGLL (monoglyceride lipase)
- MGP (matrix Gla protein)
- NPTX2 (neuronal pentraxin 2)
- NR4A2 (nuclear receptor subfamily 4 group A member 2)
- OLIG2 (oligodendrocyte transcription factor 2)
- OMG (oligodendrocyte myelin glycoprotein)
- PCP4 (Purkinje cell protein 4)
- PCSK1 (proprotein convertase subtilisin/kexin type 1)
- PGK1 (phosphoglycerate kinase 1)
- POSTN (periostin)
- SERPINE1 (serpin family E member 1)
- SNAP25 (synaptosome associated protein 25)
- SOD2 (superoxide dismutase 2)
- SPP1 (secreted phosphoprotein 1)
- SRPX (sushi repeat containing protein X-linked)
- TAGLN (transgelin)
- TBCC (tubulin folding cofactor C)
- TJP2 (tight junction protein 2)
- TMSB10 (thymosin beta 10)
- ZIC1 (Zic family zinc finger 1)
